Organism: Homo sapiens
Source: Orphanet rare diseases and associated genes

Associated genes (1):
- CYP21A2 (cytochrome P450 family 21 subfamily A member 2): disease-causing germline mutation(s)

Disease: Classic congenital adrenal hyperplasia due to 21-hydroxylase deficiency, salt wasting form
A form of classic congenital adrenal hyperplasia due to 21-hydroxylase deficiency characterized by abnormal genital development with variable levels of virilization in females and normal genitalia in males in association with glucocorticoid insufficiency with salt-wasting due to aldosterone deficiency, accelerated growth velocity and bone maturation, premature adrenarche and precocious puberty leading to reduced adult height.
Identifier: ORPHA:315306
Parent terms: is a Classic congenital adrenal hyperplasia due to 21-hydroxylase deficiency
